Organism: Xenopus tropicalis
Source: Gene Ontology annotations
Aspect: biological process
Evidence codes: IBA biological aspect of ancestor; ISS sequence or structural similarity

Genes annotated directly (3):
- dgat2: acts upstream of or within, ISS
- mogat1 (monoacylglycerol O-acyltransferase 1): involved in, IBA
- mogat2.2 (monoacylglycerol O-acyltransferase 2, gene 2): involved in, IBA

GO term: diacylglycerol biosynthetic process
The chemical reactions and pathways resulting in the formation of diacylglycerol, a glyceride in which any two of the R groups (positions not specified) are acyl groups while the remaining R group can be either H or an alkyl group.
Identifier: GO:0006651
Synonyms: diacylglycerol anabolism; diacylglycerol biosynthesis; diacylglycerol formation; diacylglycerol synthesis; diglyceride biosynthesis
Parent terms: is a diacylglycerol metabolic process; is a acylglycerol biosynthetic process
